# srsf1

Organism: Homo sapiens
Source: Harmonizome dataset GeneRIF Biological Term Annotations
Set type: biological term
Association: gene-biological term associations from literature-supported statements describing functions of genes
Measurement: association by literature curation

serine/arginine-rich splicing factor 1. This gene encodes a member of the arginine/serine-rich splicing factor protein family. The encoded protein can either activate or repress splicing, depending on its phosphorylation state and its interaction partners. Multiple transcript variants have been found for this gene. There is a pseudogene of this gene on chromosome 13. [provided by RefSeq, Jun 2014] (NCBI Entrez Gene Database, 6426)

Genes (19):
ARVCF, BCL2L1, CASP9, CD6, CLK1, DDX5, HNRNPA1, HNRNPF, HNRNPH2, INSR, MYC, PRMT1, RPL5, SNRNP70, SRPK1, SRSF1, SRSF9, TP53, YAP1
